folic acid binding
Escherichia coli K-12, Gene Ontology annotations

Binding to folic acid, pteroylglutamic acid. Folic acid is widely distributed as a member of the vitamin B complex and is essential for the synthesis of purine and pyrimidines.

Identifier: GO:0005542
Synonyms: folate binding; vitamin B9 binding; vitamin M binding
Parent terms: is a vitamin binding; is a carboxylic acid binding; is a modified amino acid binding; is a heterocyclic compound binding
Aspect: molecular function
Evidence codes: IDA direct assay; IEA electronic annotation; IMP mutant phenotype

Genes annotated directly (2):
- folA (dihydrofolate reductase): enables, IDA PMID:14717591; IMP PMID:9012674
- ygfZ (folate-binding protein YgfZ): enables, IDA PMID:15489424; IDA PMID:20489182; IEA
